Compound: isoniazid
Species: Homo sapiens
Database: DSigDB
Evidence: approved drug, PubChem bioassay activity

Targets (5):
- ABCB1 (ATP binding cassette subfamily B member 1)
- AHR (aryl hydrocarbon receptor): AhR Potency (uM) 0.573193 uM; AhR Potency (uM) 7.94208 uM; Potency 13.3332 uM; AhR Potency (uM) 27.3893 uM
- CYP1A2 (cytochrome P450 family 1 subfamily A member 2)
- CYP2C9 (cytochrome P450 family 2 subfamily C member 9)
- CYP3A4 (cytochrome P450 family 3 subfamily A member 4): Potency 3.9811 uM; Potency 15.8489 uM
